# PRKCB

Organism: Homo sapiens
Source: Harmonizome dataset PhosphoSitePlus Substrates of Kinases
Set type: kinase
Association: substrate-kinase associations from low-throughput or high-throughput phosphoproteomics data
Measurement: association by data aggregation

protein kinase C, beta. Protein kinase C (PKC) is a family of serine- and threonine-specific protein kinases that can be activated by calcium and second messenger diacylglycerol. PKC family members phosphorylate a wide variety of protein targets and are known to be involved in diverse cellular signaling pathways. PKC family members also serve as major receptors for phorbol esters, a class of tumor promoters. Each member of the PKC family has a specific expression profile and is believed to play a distinct role in cells. The protein encoded by this gene is one of the PKC family members. This protein kinase has been reported to be involved in many different cellular functions, such as B cell activation, apoptosis induction, endothelial cell proliferation, and intestinal sugar absorption. Studies in mice also suggest that this kinase may also regulate neuronal functions and correlate fear-induced conflict behavior after stress. Alternatively spliced transcript variants encoding distinct isoforms have been reported. [provided by RefSeq, Jul 2008] (NCBI Entrez Gene Database, 5579)

Genes (49):
AICDA, AKT1, ANXA1, ANXA2, ATF2, BTK, C5AR1, CARD11, CFLAR, CHAT, DAB2, EPB41, FUS, GHRL, GSK3A, GSK3B, H3C1, IBTK, ILF3, IRS1, IRS2, ITGB2, KCNC4, KIR3DL1, LMNB1,
MAPK9, MAPT, MSX2, NCF1, NOX5, OCLN, OPRM1, ORAI1, OSBPL9, PIK3CG, PPARA, PRKCA, PRKCB, PTPN11, RAB11A, RPS6KB2, STMN1, SYT6, TFEB, TNNI3, TP73, TRPV1, TRPV6, TYR

Link: http://www.ncbi.nlm.nih.gov/gene/5579
